Organism: Sus scrofa
Source: Gene Ontology annotations
Aspect: biological process
Evidence codes: IBA biological aspect of ancestor; IEA electronic annotation

Genes annotated directly (2):
- MTHFD1 (methylenetetrahydrofolate dehydrogenase, cyclohydrolase and formyltetrahydrofolate synthetase 1): involved in, IEA
- MTHFD1L (methylenetetrahydrofolate dehydrogenase (NADP+ dependent) 1 like): involved in, IBA; IEA

GO term: 10-formyltetrahydrofolate biosynthetic process
The chemical reactions and pathways resulting in the formation of 10-formyltetrahydrofolate, the formylated derivative of tetrahydrofolate.
Identifier: GO:0009257
Synonyms: 10-formyl-THF biosynthesis; 10-formyl-THF biosynthetic process; 10-formyltetrahydrofolate anabolism; 10-formyltetrahydrofolate biosynthesis; 10-formyltetrahydrofolate formation; 10-formyltetrahydrofolate synthesis
Parent terms: is a 10-formyltetrahydrofolate metabolic process; is a dicarboxylic acid biosynthetic process; is a tetrahydrofolate biosynthetic process
